Organism: Mus musculus
Source: miEAA, miRTarBase mature

microRNAs (1):
mmu-miR-126a-5p

microRNA set: Stpg2
